# G-protein, beta subunit

Organism: Homo sapiens
Source: Harmonizome dataset InterPro Predicted Protein Domain Annotations
Set type: protein domain
Association: protein-protein domain associations by sequence similarity to domain signatures
Measurement: association by computational motif search

Genes (7):
- GNB2 (G protein subunit beta 2)
- NLE1 (notchless homolog 1)
- GNB4 (G protein subunit beta 4)
- GNB5 (G protein subunit beta 5)
- CHAF1B (chromatin assembly factor 1 subunit B)
- GNB1 (G protein subunit beta 1)
- GNB3 (G protein subunit beta 3)

Link: https://www.ebi.ac.uk/interpro/entry/IPR001632
